GOBP_REGULATION_OF_CD40_SIGNALING_PATHWAY
Mus musculus, MSigDB 2026.2.Mm, GO biological process

regulation of CD40 signaling pathway

Exact source: GO:2000348

Members (6):
- Fanca (Fanconi anemia, complementation group A)
- Fancd2 (Fanconi anemia, complementation group D2)
- Sharpin (SHANK-associated RH domain interacting protein)
- Slamf1 (signaling lymphocytic activation molecule family member 1)
- Tnfaip3 (tumor necrosis factor, alpha-induced protein 3)
- Trem2 (triggering receptor expressed on myeloid cells 2)
